Organism: Homo sapiens
Source: Harmonizome dataset TISSUES Text-mining Tissue Protein Expression Evidence Scores
Set type: tissue
Association: protein-tissue associations from automated text-mining of biomedical literature
Measurement: association by text-mining

Genes (28):
MRTFA, PGM5, SERPINB1, LGALS7B, KNL1, KRT14, SRF, PDGFD, ACTA2, MYLK3, KRT17, CPEB1, OXTR, MYOCD, PTH1R, STS, ITGB4, CEBPB, ARSH, FGF4, SERPINB5, LGALS7, MKI67, GSN, MYLK,
VCL, PTHLH, CARD17P

Gene set: mammary myoepithelial cell
The human breast epithelium is a branching ductal system composed of an inner layer of polarized luminal epithelial cells and an outer layer of myoepithelial cells that terminate in distally located terminal duct lobular units (TDLUs). (BRENDA Tissue and Enzyme Source Ontology, BTO_0002311)
